Organism: Mus musculus
Source: Mouse Genome Informatics, Mammalian Phenotype annotations of single-gene genotypes

Genes whose perturbation gives this phenotype (34):
- a (nonagouti): A<y>/a PMID:5468422
- Agpat1 (1-acylglycerol-3-phosphate O-acyltransferase 1): Agpat1<tm1.1(KOMP)Vlcg>/Agpat1<+>
- Aqp7 (aquaporin 7): Aqp7<tm1.1Suc>/Aqp7<tm1.1Suc> PMID:15998844
- Candy: Candy/Candy
- Candy2: Candy2/Candy2
- Candy3: Candy3/Candy3
- Candy4: Candy4/Candy4
- Cdk4 (cyclin dependent kinase 4): Cdk4<tm1Kiyo>/Cdk4<tm1Kiyo> PMID:10490638; Cdk4<tm1Bbd>/Cdk4<tm1Bbd> PMID:10319860
- Clcn5 (chloride channel, voltage-sensitive 5): Clcn5<tm1Gug>/Y PMID:11115837; Clcn5<tm2.1Tjj>/Y PMID:20430975; Clcn5<tm1Tjj>/Y PMID:20430975
- Dnajc3 (DnaJ heat shock protein family (Hsp40) member C3): Dnajc3<tm8663Wcl>/Dnajc3<tm8663Wcl> PMID:15793246
- Gck (glucokinase): Gck<tm1Tka>/Gck<tm1Tka> PMID:8530440; Gck<Rgsc210>/Gck<Rgsc210> PMID:15102714; Gck<Rgsc702>/Gck<Rgsc702> PMID:15102714; 2 more
- Gdf15 (growth differentiation factor 15): Gdf15<tm1Sjl>/Gdf15<tm1Sjl> PMID:23986522
- Hnf1a (HNF1 homeobox A): Hnf1a<tm1Mya>/Hnf1a<tm1Mya> PMID:8598044; Hnf1a<tm1.1Ylee>/Hnf1a<tm1.1Ylee> PMID:9566924; Hnf1a<tm2Mya>/Hnf1a<tm2Mya> PMID:8598044
- Ins2 (insulin II): Ins2<tm1Delt>/Ins2<+> PMID:15587270; Ins2<C95S>/Ins2<C95S> PMID:17303807; Ins2<C95S>/Ins2<+> PMID:17303807
- Insr (insulin receptor): Insr<tm1Jja>/Insr<tm1Jja> PMID:8612577; Insr<Rgsc294>/Insr<+>; Insr<Rgsc824>/Insr<+>
- Lep (leptin): Lep<ob>/Lep<ob> PMID:4588246
- Lepr (leptin receptor): Lepr<Tg(Mth11)1Aig>/Lepr<Tg(Mth11)1Aig> PMID:10708583; Lepr<db-NCSU>/Lepr<db-NCSU> PMID:10666131
- Maf (MAF bZIP transcription factor): Maf<Ofl>/Maf<Ofl> PMID:12620964
- Mafa (MAF bZIP transcription factor A): Mafa<tm1Staka>/Mafa<tm1Staka> PMID:15923615
- Mlx (MAX-like protein X): Mlx<tm1.1(KOMP)Vlcg>/Mlx<tm1.1(KOMP)Vlcg>
- mpc282H: mpc282H/mpc282H PMID:27534441
- Neurog3 (neurogenin 3): Neurog3<tm1Fgu>/Neurog3<tm1Fgu> PMID:10677506
- Or2y1g (olfactory receptor family 2 subfamily Y member 1G): Or2y1g<tm1.1Itl>/Or2y1g<tm1.1Itl> PMID:27739476
- Pedm35: Pedm35/Pedm35<+>
- Rbm4b (RNA binding motif protein 4B): Rbm4b<tm1.1(KOMP)Vlcg>/Rbm4b<tm1.1(KOMP)Vlcg>
- Rgsc25: Rgsc25/Rgsc25<+>
- Rhbdl2 (rhomboid like 2): Rhbdl2<tm1b(KOMP)Wtsi>/Rhbdl2<tm1b(KOMP)Wtsi>
- Sim1 (single-minded family bHLH transcription factor 1): Sim1<Rgsc646>/Sim1<+>
- Slc16a10 (solute carrier family 16 (monocarboxylic acid transporters), member 10): Slc16a10<Tn(sb-lacZ,GFP)1.4Tcb>/Slc16a10<Tn(sb-lacZ,GFP)1.4Tcb> PMID:26438296
- Slc39a8 (solute carrier family 39 (metal ion transporter), member 8): Slc39a8<tm1.1Brvo>/Slc39a8<tm1.1Brvo> PMID:35784893
- Slc5a1 (solute carrier family 5 (sodium/glucose cotransporter), member 1): Slc5a1<tm1.1Koep>/Slc5a1<tm1.1Koep> PMID:22124465
- Slc5a2 (solute carrier family 5 (sodium/glucose cotransporter), member 2): Slc5a2<tm1Lex>/Slc5a2<tm1Lex> PMID:20616166; Slc5a2<tm1Lex>/Slc5a2<tm1Lex> PMID:23149623
- Whamm (WAS protein homolog associated with actin, golgi membranes and microtubules): Whamm<tm1b(KOMP)Wtsi>/Whamm<tm1b(KOMP)Wtsi> PMID:38598293
- Zfp219 (zinc finger protein 219): Zfp219<em1(IMPC)J>/Zfp219<em1(IMPC)J>

Phenotype: increased urine glucose level
a greater amount of glucose in the urine compared to the normal state
Identifier: MP:0001759
Synonyms: glucosuria; glycosuria
Parent terms: is a abnormal urine glucose level
